Organism: Dictyostelium discoideum
Source: Gene Ontology annotations
Aspect: molecular function
Evidence codes: IBA biological aspect of ancestor; IEA electronic annotation; ISS sequence or structural similarity

Genes annotated directly (2):
- idhC: enables, IEA; ISS; IBA
- idhM: enables, IEA; ISS; IBA

GO term: isocitrate dehydrogenase (NADP+) activity
Catalysis of the reaction: isocitrate + NADP+ = 2-oxoglutarate + CO2 + NADPH.
Identifier: GO:0004450
Synonyms: isocitrate (NADP) dehydrogenase activity; isocitrate (nicotinamide adenine dinucleotide phosphate) dehydrogenase activity; isocitrate dehydrogenase (NADP) activity; isocitrate dehydrogenase (NADP-dependent) activity; isocitrate:NADP+ oxidoreductase (decarboxylating); NADP isocitric dehydrogenase activity
Parent terms: is a isocitrate dehydrogenase [NAD(P)+] activity
